Organism: Arabidopsis thaliana
Source: Gene Ontology annotations
Aspect: biological process
Evidence codes: IDA direct assay; IEA electronic annotation

Genes annotated directly (2):
- ABCB21 (P-glycoprotein 21): acts upstream of or within, IDA PMID:23147222
- ABCB4 (ATP binding cassette subfamily B4): acts upstream of or within, IDA PMID:23147222

Genes annotated directly: involved in, IEA (4):
ABCB1, AUX1, LAX1, LAX3

GO term: auxin import into cell
The directed movement of auxins from outside of a cell into a cell.
Identifier: GO:0060919
Parent terms: is a auxin transport; is a import across plasma membrane
